# SYK Inhibitor I

Organism: Homo sapiens
Source: DSigDB
Evidence: kinase inhibitor profiling, MRC panel

Targets (36):
- MAP3K11 (mitogen-activated protein kinase kinase kinase 11): 7.0% of control activity at 1.00uM
- PAK5 (p21 (RAC1) activated kinase 5): 11.0% of control activity at 10.00uM
- TBK1 (TANK binding kinase 1): 3.0% of control activity at 10.00uM
- JAK2 (Janus kinase 2): 7.0% of control activity at 1.00uM
- IKBKE (inhibitor of nuclear factor kappa B kinase subunit epsilon): 4.0% of control activity at 10.00uM
- MAP4K2 (mitogen-activated protein kinase kinase kinase kinase 2): 8.0% of control activity at 1.00uM
- BTK (Bruton tyrosine kinase): 5.0% of control activity at 10.00uM
- LCK (LCK proto-oncogene, Src family tyrosine kinase): 13.0% of control activity at 10.00uM
- MAP2K1 (mitogen-activated protein kinase kinase 1): 14.0% of control activity at 1.00uM; 10.0% of control activity at 10.00uM
- CLK2 (CDC like kinase 2): 6.0% of control activity at 1.00uM
- YES1 (YES proto-oncogene 1, Src family tyrosine kinase): -5.0% of control activity at 10.00uM
- STK3 (serine/threonine kinase 3): 7.0% of control activity at 1.00uM; 1.0% of control activity at 10.00uM
- FLT1 (fms related receptor tyrosine kinase 1): 7.0% of control activity at 10.00uM
- FGFR1 (fibroblast growth factor receptor 1): 14.0% of control activity at 1.00uM; 3.0% of control activity at 10.00uM
- CHEK2 (checkpoint kinase 2): 8.0% of control activity at 0.10uM; 4.0% of control activity at 1.00uM; -7.0% of control activity at 10.00uM
- MAP3K7 (mitogen-activated protein kinase kinase kinase 7): 11.0% of control activity at 1.00uM
- STK26 (serine/threonine kinase 26): 11.0% of control activity at 10.00uM
- AURKB (aurora kinase B): 2.0% of control activity at 10.00uM
- RPS6KA1 (ribosomal protein S6 kinase A1): 6.0% of control activity at 1.00uM; 6.0% of control activity at 10.00uM
- PHKA2 (phosphorylase kinase regulatory subunit alpha 2): 6.0% of control activity at 1.00uM; 3.0% of control activity at 10.00uM
- CAMKK2 (calcium/calmodulin dependent protein kinase kinase 2): 7.0% of control activity at 10.00uM
- NEK2 (NIMA related kinase 2): 6.0% of control activity at 10.00uM
- PKN2 (protein kinase N2): 11.0% of control activity at 10.00uM
- NTRK1 (neurotrophic receptor tyrosine kinase 1): 12.0% of control activity at 0.10uM; 10.0% of control activity at 1.00uM
- RPS6KA3 (ribosomal protein S6 kinase A3): 11.0% of control activity at 1.00uM; 3.0% of control activity at 10.00uM
- INSR (insulin receptor): 13.0% of control activity at 10.00uM
- MAPK15 (mitogen-activated protein kinase 15): 15.0% of control activity at 1.00uM; 2.0% of control activity at 10.00uM
- SRC (SRC proto-oncogene, non-receptor tyrosine kinase): 2.0% of control activity at 10.00uM
- AURKA (aurora kinase A): 5.0% of control activity at 1.00uM
- CHEK1 (checkpoint kinase 1): 8.0% of control activity at 1.00uM; 1.0% of control activity at 10.00uM
- PAK6 (p21 (RAC1) activated kinase 6): 15.0% of control activity at 10.00uM
- BRSK2 (BR serine/threonine kinase 2): 9.0% of control activity at 10.00uM
- IRAK4 (interleukin 1 receptor associated kinase 4): 9.0% of control activity at 0.10uM; 5.0% of control activity at 1.00uM
- PRKAA2 (protein kinase AMP-activated catalytic subunit alpha 2): 8.0% of control activity at 10.00uM
- ROCK2 (Rho associated coiled-coil containing protein kinase 2): 9.0% of control activity at 10.00uM
- PAK4 (p21 (RAC1) activated kinase 4): 9.0% of control activity at 10.00uM
